# L-glutamate transmembrane transporter activity

Organism: Bos taurus
Source: Gene Ontology annotations
Aspect: molecular function
Evidence codes: IBA biological aspect of ancestor; IEA electronic annotation; ISS sequence or structural similarity

Enables the transfer of L-glutamate from one side of a membrane to the other. L-glutamate is the anion of 2-aminopentanedioic acid.

Genes annotated directly (5):
- SLC25A13 (solute carrier family 25 member 13): enables, IEA
- SLC1A1 (solute carrier family 1 member 1): enables, IBA; IEA; ISS
- SLC25A22 (solute carrier family 25 member 22): enables, IBA; IEA
- SLC38A6 (solute carrier family 38 member 6): enables, IEA
- SLC1A3 (solute carrier family 1 member 3): enables, IBA; IEA

Genes annotated directly: enables, IBA (5):
- SLC17A6 (solute carrier family 17 member 6)
- SLC17A7 (solute carrier family 17 member 7)
- SLC1A4 (solute carrier family 1 member 4)
- SLC1A5 (solute carrier family 1 member 5)
- SLC1A7 (solute carrier family 1 member 7)

Further genes annotated to more specific terms (2):
SLC25A12, SLC7A11

Identifier: GO:0005313
Parent terms: is a dicarboxylic acid transmembrane transporter activity; is a acidic amino acid transmembrane transporter activity; is a L-amino acid transmembrane transporter activity
Child terms with annotated genes: high-affinity L-glutamate transmembrane transporter activity (2); cystine:glutamate antiporter activity (1); L-glutamate:proton antiporter activity (2); L-glutamate uniporter activity (2)
